Set: gemin2
Species: Homo sapiens
Database: Harmonizome dataset GeneRIF Biological Term Annotations
Description: gem (nuclear organelle) associated protein 2. This gene encodes one of the proteins found in the SMN complex, which consists of several gemin proteins and the protein known as the survival of motor neuron protein. The SMN complex is localized to a subnuclear compartment called gems (gemini of coiled bodies) and is required for assembly of spliceosomal snRNPs and for pre-mRNA splicing. This protein interacts directly with the survival of motor neuron protein and it is required for formation of the SMN complex. A knockout mouse targeting the mouse homolog of this gene exhibited disrupted snRNP assembly and motor neuron degeneration. [provided by RefSeq, Aug 2011] (NCBI Entrez Gene Database, 8487)
Set type: biological term
Association: gene-biological term associations from literature-supported statements describing functions of genes
Measurement: association by literature curation

Genes (5):
DDX20, GEMIN2, RAD51, SMN1, SMN2
